Relations of Homo sapiens TMBIM1 in curated interaction databases, through Pathway Commons

TMBIM1 interacts with B3GALNT2 (IntAct/BioGRID) [PMID 32296183]; BIK (IntAct/BioGRID) [PMID 32296183]; CD33 (IntAct/BioGRID) [PMID 32296183]; EGFR (BioGRID) [PMID 28065597]; F2RL1 (IntAct/BioGRID) [PMID 28298427]; GGT6 (IntAct/BioGRID) [PMID 32296183]; HNRNPH1 (BioGRID) [PMID 26760575]; MOV10 (BioGRID) [PMID 22658674]; NPC1 (BioGRID) [PMID 33144569]; NXF1 (BioGRID) [PMID 22658674]; PROK2 (IntAct/BioGRID) [PMID 32296183]; RCHY1 (BioGRID) [PMID 21988832]; RIC3 (IntAct/BioGRID) [PMID 32296183]; RIGI (BioGRID) [PMID 32513696]; SLC10A1 (IntAct/BioGRID) [PMID 32296183]; SOCS5 (BioGRID) [PMID 21988832]; SRPRB (BioGRID) [PMID 22939629]; TMEM242 (IntAct/BioGRID) [PMID 32296183]; TRIM55 (IntAct/BioGRID) [PMID 31391242]; TRIM63 (IntAct/BioGRID) [PMID 31391242].